Organism: Danio rerio
Source: Gene Ontology annotations
Aspect: cellular component
Evidence codes: IBA biological aspect of ancestor; IDA direct assay; IEA electronic annotation; ISS sequence or structural similarity

Genes annotated directly (6):
- actb2 (actin, beta 2): located in, ISS
- cav1 (caveolin 1): colocalizes with, IBA
- sdc4 (syndecan 4): located in, IDA PMID:18753130
- src (SRC proto-oncogene, non-receptor tyrosine kinase): located in, ISS; IEA
- xirp1 (xin actin binding repeat containing 1): colocalizes with, IBA
- xirp2a (xin actin binding repeat containing 2a): colocalizes with, IBA

Genes annotated directly: is active in, IBA (10):
- itgb2 (integrin subunit beta 2)
- itgb5 (integrin subunit beta 5)
- bloc1s6 (biogenesis of lysosomal organelles complex 1 subunit 6)
- itgb1a (integrin subunit beta 1a)
- si:ch211-247j9.1 (si:ch211-247j9.1)
- plecb (plectin b)
- evla (Enah/Vasp-like a)
- arhgap24 (Rho GTPase activating protein 24)
- fermt1 (FERM domain containing kindlin 1)
- nrp1a (neuropilin 1a)

Genes annotated directly: is active in, IBA | located in, IEA (11):
- bcar1 (BCAR1 scaffold protein, Cas family member)
- enah (ENAH actin regulator)
- fermt2 (FERM domain containing kindlin 2)
- itgb6 (integrin subunit beta 6)
- lims1 (LIM zinc finger domain containing 1)
- ptk2ba (protein tyrosine kinase 2 beta, a)
- pxnb (paxillin b)
- tns1b (tensin 1b)
- tns2b (tensin 2b)
- vaspb (vasodilator stimulated phosphoprotein b)
- zyx (zyxin)

Genes annotated directly: located in, IEA (34):
tes, tln2a, tek, tns2a, tln1, lpxn, palld, pxna, lims2, tns1a, tln2b, ptpra, asap3, ambra1b, dlc1, dixdc1a, cpne1, flrt3, tns3.2, gak, si:ch211-236d3.4, atat1, nox4, wasf1, zgc:158345,
flii, cttn, cass4, ambra1a, peak1, cpne3, ptk2ab, focad, dixdc1b

GO term: focal adhesion
A cell-substrate junction that anchors the cell to the extracellular matrix and that forms a point of termination of actin filaments. In insects focal adhesion has also been referred to as hemi-adherens junction (HAJ).
Identifier: GO:0005925
Synonyms: connecting hemi-adherens junction; focal contact; HAJ; hemi-adherens junction
Parent terms: is a cell-substrate junction
